Organism: Drosophila melanogaster
Source: FlyBase phenotype annotations (phenotypic class, or the anatomical structure affected)

Genes whose perturbation gives this phenotype (73):
- Pkcdelta (Protein kinase C delta): Pkcδ<e04408> PMID:32753389
- DAAM (Dishevelled Associated Activator of Morphogenesis): DAAM<Ex1> PMID:24586196
- rumi (rumi): rumi<79> (pupal stage) PMID:31897643; rumi<79> (pupal stage, heat sensitive) PMID:27807076
- Actn (alpha actinin): Actn<4> PMID:2112549; Actn<4> PMID:1734023; Actn<2> PMID:1734023; 5 more
- YME1L (YME1 like ATPase): YME1L<del> (progressive) PMID:26160069
- Ubc87F (Ubiquitin conjugating enzyme 87F): Ubc87F<AT76-83A>
- Cf2 (Chorion factor 2): Cf2<KG08941-R3> PMID:20520827; Cf2<c04624> PMID:20520827; Cf2<c01640> PMID:20520827; 2 more
- Dg (Dystroglycan): Dg<O86> PMID:21256839
- ifm(2)RU486: ifm(2)RU486<RU486>
- Spg7 (Paraplegin): Spg7<del> PMID:29467464
- twi (twist): twi<v50> PMID:9502718; twi<RY50> (heat sensitive) PMID:9502718
- ifm(2)RU3: ifm(2)RU3<2> PMID:10471711; ifm(2)RU3<8>; ifm(2)RU3<3> PMID:10471711; 3 more
- nAChRalpha6 (nicotinic Acetylcholine Receptor alpha6): nAChRα6<EY13897> PMID:21256839
- up (upheld): up<int-1>; up<101> PMID:25583313; up<101> PMID:11359941; 4 more
- rho-7 (rhomboid-7): rho-7<pΔ1> PMID:16713954
- Pink1 (PTEN-induced putative kinase 1): Pink1<B9> (adult stage) PMID:27906179; Pink1<B9> PMID:25145627; Pink1<5> PMID:18799731; 18 more
- ebd1 (earthbound 1): ebd1<240> PMID:22028028
- ifm(2)RU664: ifm(2)RU664<RU664>
- ifm(2)RU6: ifm(2)RU6<1> PMID:10471711
- Smn (survival motor neuron): Smn<E33> PMID:17353360
- ifm(2)RS14: ifm(2)RS14<1>
- Act88F (Actin 88F): Act88F<N155> PMID:8056306; Act88F<N119> PMID:8056306; Act88F<GD245D> PMID:1917888; 36 more
- fldA (flight defective A at 46C): fldA<1>
- ifm(2)RS9: ifm(2)RS9<1>
- tmod (tropomodulin): tmod<hs.PDL> PMID:11739412
- Zasp66 (Z band alternatively spliced PDZ-motif protein 66): Zasp66<CRISPR> PMID:31746737
- Amph (Amphiphysin): Amph<26> PMID:11711432
- Strn-Mlck (Stretchin-Mlck): Strn-Mlck<MI02893> PMID:25532219
- stnA (stoned A): stnA<6> PMID:6418384
- ifm(2)RU536: ifm(2)RU536<RU536>
- mir-34 (mir-34 stem loop): mir-34<null> PMID:26081261
- Zasp52 (Z band alternatively spliced PDZ-motif protein 52): Zasp52<MI02988> PMID:27783625
- park (parkin): park<1> PMID:24901221; park<1> PMID:23055502; park<1> PMID:22378780; 10 more
- hpo (hippo): hpo<4A-431T.αTub84B.FRT.Tag:FLAG> (pupal stage, somatic clone - tissue specific) PMID:33404503
- Fhos (Formin homology 2 domain containing): Fhos<EY09842> PMID:21256839; Fhos<A055> PMID:21256839
- ap (apterous): ap<rK568> PMID:11076753; ap<4> PMID:11076753
- ifm(2)RS12: ifm(2)RS12<1>
- fln (flightin): fln<0>; fln<0> PMID:11134077; fln<0> PMID:15671343; 2 more
- ifm(2)RS13: ifm(2)RS13<1>
- ref(2)P (refractory to sigma P): ref(2)P<od2> PMID:22301916; ref(2)P<od2> PMID:24157867; ref(2)P<od3> PMID:22301916; 1 more
- porin (porin): porin<A2> PMID:20949033; porin<unspecified> PMID:20110367
- Swg: Swg<X118> (heat sensitive) PMID:15051736
- ifm(2)RU5: ifm(2)RU5<1> PMID:10471711; ifm(2)RU5<2> PMID:10471711
- Scgdelta (Sarcoglycan delta): Scgδ<840> PMID:21138941
- HDAC6 (Histone deacetylase 6): HDAC6<KO> (progressive) PMID:28966044
- Obsc (Obscurin): Obsc<EY15484> (adult stage) PMID:22467859
- wupA (wings up A): wupA<hdp-3> PMID:8589447; wupA<hdp-3> PMID:25189233; wupA<hdp-3> PMID:15075240; 12 more
- sd (scalloped): sd<13> PMID:19500564
- cher (cheerio): cher<EPSΔ5> (adult stage) PMID:28732005
- Ndg (Nidogen): Ndg<1> (adult stage) PMID:30260959
- Zasp67 (Z band alternatively spliced PDZ-motif protein 67): Zasp67<CRISPR> (adult stage, progressive) PMID:31123042; Zasp67<CRISPR> PMID:31746737
- ifm(2)RS10: ifm(2)RS10<1>
- slo (slowpoke): slo<1> PMID:31438578; slo<4> PMID:10751451; slo<4> PMID:10936215
- fliI (flightless I): fliI<5>; fliI<3> PMID:2113574; fliI<sdby> PMID:2113574; 1 more
- ifm(2)RS11: ifm(2)RS11<1>
- vg (vestigial): vg<null> PMID:12921740; vg<null> PMID:16643882
- mir-980 (mir-980 stem loop): mir-980<NP3544> PMID:23107381
- Mul1 (Mitochondrial E3 ubiquitin protein ligase 1): Mul1<A6> PMID:24898855
- Tm2 (Tropomyosin 2): Tm2<3> PMID:8909542; Tm2<C10> PMID:8909542
- br (broad): br<npr-3> PMID:28305846; br<1> PMID:28305846; br<2Bab-1> PMID:28305846; 8 more
- flw (flapwing): flw<1> PMID:10712908; flw<2> PMID:410901; flw<6> PMID:10712908; 1 more
- Brkd: Brkd<J29> (heat sensitive) PMID:15051736
- pigs (pickled eggs): pigs<1> PMID:20150280
- Mhc (Myosin heavy chain): Mhc<5> (heat sensitive) PMID:15051736; Mhc<S2> (heat sensitive) PMID:15051736; Mhc<1> PMID:7776366; 29 more
- clu (clueless): clu<f04554> PMID:35332133
- Sirt1 (Sirtuin 1): Sirt1<2A-7-11> (adult stage, progressive) PMID:22378780
- bru1 (bruno 1): bru1<M2> PMID:34996845; bru1<M1> (adult stage) PMID:30818081
- Chchd2 (Coiled-coil-helix-coiled-coil-helix domain containing 2): Chchd2<null> PMID:31799427
- Opa1 (Optic atrophy 1): Opa1<EY09863> PMID:20949033
- Dys (Dystrophin): Dys<det-1> PMID:23154413
- Mp (Multiplexin): Mp<f07253> PMID:23454281
- sls (sallimus): sls<Ket-5> PMID:10629221; sls<Ket-14> PMID:10629221
- CanB2 (Calcineurin B2): CanB2<EP774> PMID:12538857; CanB2<EP774> PMID:16297904; CanB2<EP774> (P-stage) PMID:12538857

Further genes annotated to more specific terms (44):
amx, Atpalpha, ben, cac, ChAT, comt, cv, dao, dpp, drpr, ebd2, ewg, Flutter, ifm(2)RS1, ifm(2)RS2, ifm(2)RS3, ifm(2)RS4, ifm(2)RS5, ifm(2)RS6, ifm(2)RU4, ifm(2)RU7, ifm(2)RU8, Lsd-1, Lsd-2, Mef2,
mib2, myd, mys, N, para, sei, SERCA, sgll, shakB, Sod1, Sply, sr, stmA, Ubx, ush, VAChT, vtw, wap, Wnt2

Phenotype: indirect flight muscle cell
Any muscle cell (FBbt:00005074) that is part of some indirect flight muscle (FBbt:00058882).
Identifier: FBbt:00003361
Synonyms: fibrillar muscle cell; IFM cell
Parent terms: is a flight muscle cell; part of indirect flight muscle
Child terms with annotated genes: tergopleural muscle cell (2); mesothoracic tergotrochanter muscle cell (21); muscle cell of flight power muscle (54)
